cerebral cavernous malformation
Mus musculus, Alliance of Genome Resources disease annotations

A cerebrovascular disease that is characterized by dilated blood-filled capillaries lacking structural support.

Identifier: DOID:0060669
Synonyms: brain cavernous hemangioma; brain cavernous hemangiomas; CAM; Cavernous Angioma, Central Nervous System; Cavernous Angiomatous Malformation; cavernous angiomatous malformations
Parent terms: is a cavernous hemangioma; is a central nervous system hemangioma; is a cerebrovascular disease; is a Central Nervous System Vascular Malformations
Child terms with annotated genes: Familial Cerebral Cavernous Malformation (4)
Evidence codes: IEA electronic annotation; TAS traceable author statement

Associated genes (18):
- Cdc42bpg (CDC42 binding protein kinase gamma): implicated via orthology, IEA based on mrck-1 (Cel)
- Stk26 (serine/threonine kinase 26): implicated via orthology, IEA based on gck-1 (Cel)
- Pdcd10 (programmed cell death 10): implicated via orthology, IEA based on ccm-3 (Cel)
- Map3k3 (mitogen-activated protein kinase kinase kinase 3): implicated via orthology, IEA based on MAP3K3 (Hsa)
- Pik3ca (phosphatidylinositol-4,5-bisphosphate 3-kinase catalytic subunit alpha): implicated via orthology, IEA based on PIK3CA (Hsa)
- Ace (angiotensin I converting enzyme): implicated via orthology, IEA based on ACE (Hsa)
- Pten (phosphatase and tensin homolog): marker via orthology, IEA based on PTEN (Hsa)
- Ccm2 (cerebral cavernous malformation 2): implicated via orthology, IEA based on ccm2 (Dre)
- Kdr (kinase insert domain protein receptor): marker via orthology, IEA based on KDR (Hsa)
- Cdc42 (cell division cycle 42): implicated via orthology, IEA based on cdc-42 (Cel)
- Rnf213 (ring finger protein 213): implicated via orthology, IEA based on rnf213a (Dre)
- Pon1 (paraoxonase 1): implicated via orthology, IEA based on PON1 (Hsa)
- Stk24 (serine/threonine kinase 24): implicated via orthology, IEA based on gck-1 (Cel)
- Stk25 (serine/threonine kinase 25 (yeast)): implicated via orthology, IEA based on gck-1 (Cel)
- Cdc42bpa (CDC42 binding protein kinase alpha): implicated via orthology, IEA based on mrck-1 (Cel)
- Flt1 (FMS-like tyrosine kinase 1): marker via orthology, IEA based on FLT1 (Hsa)
- Krit1 (KRIT1, ankyrin repeat containing): implicated via orthology, IEA based on KRIT1 (Hsa); IEA based on KRIT1 (Hsa), kri-1 (Cel) | implicated, TAS (Krit1<tm1Kwhi>) PMID:27513872; TAS (Krit1<tm1Kwhi>) PMID:27027284
- Cdc42bpb (CDC42 binding protein kinase beta): implicated via orthology, IEA based on mrck-1 (Cel)

Further genes annotated to more specific terms (1):
- Ptgis (prostaglandin I2 (prostacyclin) synthase)
